Compound: forskolin
Species: Homo sapiens
Database: Probes & Drugs

Targets (5):
- BLM (BLM RecQ like helicase): biochemical pActivity 7.95
- GMNN (geminin DNA replication inhibitor): biochemical pActivity 4.9
- MAPK1 (mitogen-activated protein kinase 1): biochemical pActivity 4.6
- NPSR1 (neuropeptide S receptor 1): biochemical pActivity 6.1
- PMP22 (peripheral myelin protein 22): biochemical pActivity 7.67
